UTP binding
Canis lupus familiaris, Gene Ontology annotations

Binding to UTP, uridine 5'-triphosphate.

Identifier: GO:0002134
Parent terms: is a pyrimidine ribonucleotide binding; is a anion binding
Aspect: molecular function
Evidence codes: IEA electronic annotation

Genes annotated directly (1):
- MTPAP (mitochondrial poly(A) polymerase): enables, IEA
